Set: mir146a
Organism: Homo sapiens
Source: Harmonizome dataset GeneRIF Biological Term Annotations
Set type: biological term
Association: gene-biological term associations from literature-supported statements describing functions of genes
Measurement: association by literature curation

Genes (64):
- MIR19B1 (microRNA 19b-1)
- COPS8 (COP9 signalosome subunit 8)
- MIR499A (microRNA 499a)
- NUMB (NUMB endocytic adaptor protein)
- PDGFRA (platelet derived growth factor receptor alpha)
- TLR2 (toll like receptor 2)
- TLR4 (toll like receptor 4)
- KDM6B (lysine demethylase 6B)
- ZBTB16 (zinc finger and BTB domain containing 16)
- BRCA1 (BRCA1 DNA repair associated)
- CXCR4 (C-X-C motif chemokine receptor 4)
- TP53 (tumor protein p53)
- IL1B (interleukin 1 beta)
- MIR27A (microRNA 27a)
- WASF2 (WASP family member 2)
- IL17A (interleukin 17A)
- MIR147B (microRNA 147b)
- MIR146B (microRNA 146b)
- TRAF6 (TNF receptor associated factor 6)
- MIR223 (microRNA 223)
- TNF (tumor necrosis factor)
- SMAD4 (SMAD family member 4)
- MIR198 (microRNA 198)
- HTT (huntingtin)
- NFKB1 (nuclear factor kappa B subunit 1)
- MIR196A1 (microRNA 196a-1)
- SMAD3 (SMAD family member 3)
- ETS1 (ETS proto-oncogene 1, transcription factor)
- MMP16 (matrix metallopeptidase 16)
- IL2 (interleukin 2)
- MIR182 (microRNA 182)
- MIR16-1 (microRNA 16-1)
- MIR149 (microRNA 149)
- MIR638 (microRNA 638)
- IRAK1 (interleukin 1 receptor associated kinase 1)
- MIR21 (microRNA 21)
- MIR132 (microRNA 132)
- MIRLET7I (microRNA let-7i)
- MIR146A (microRNA 146a)
- MIR155HG (MIR155 host gene)
- EGFR (epidermal growth factor receptor)
- PTGS2 (prostaglandin-endoperoxide synthase 2)
- IFNG (interferon gamma)
- TGFB1 (transforming growth factor beta 1)
- TP53BP1 (tumor protein p53 binding protein 1)
- STAT1 (signal transducer and activator of transcription 1)
- MIR150 (microRNA 150)
- CCL8 (C-C motif chemokine ligand 8)
- TBP (TATA-box binding protein)
- MIR196A2 (microRNA 196a-2)
- RELA (RELA proto-oncogene, NF-kB subunit)
- MIR181A1 (microRNA 181a-1)
- IFNB1 (interferon beta 1)
- KIT (KIT proto-oncogene, receptor tyrosine kinase)
- RNASEL (ribonuclease L)
- SMAD2 (SMAD family member 2)
- THRB (thyroid hormone receptor beta)
- MIR155 (microRNA 155)
- MIR214 (microRNA 214)
- SNAI1 (snail family transcriptional repressor 1)
- CNOT6L (CCR4-NOT transcription complex subunit 6 like)
- CARD10 (caspase recruitment domain family member 10)
- PRL (prolactin)
- MUC5AC (mucin 5AC, oligomeric mucus/gel-forming)
